Set: STPG3-AS1
Species: Homo sapiens
Database: Enrichr library lncHUB lncRNA Co-Expression
Set type: genes whose expression correlates most with the named gene across public RNA-seq samples
Resource: https://amp.pharm.mssm.edu/lnchub/

Genes (100):
- EME2 (essential meiotic structure-specific endonuclease subunit 2)
- SCRN2 (secernin 2)
- GALR3 (galanin receptor 3)
- PPP1R16A (protein phosphatase 1 regulatory subunit 16A)
- ECI1 (enoyl-CoA delta isomerase 1)
- SPSB3 (splA/ryanodine receptor domain and SOCS box containing 3)
- INO80B-WBP1 (INO80B-WBP1 readthrough (NMD candidate))
- MST1 (macrophage stimulating 1)
- BOLA1 (bolA family member 1)
- DECR2 (2,4-dienoyl-CoA reductase 2)
- COQ4 (coenzyme Q4)
- METTL25B (methyltransferase like 25B)
- LMNTD2 (lamin tail domain containing 2)
- ECHDC2 (enoyl-CoA hydratase domain containing 2)
- DPM3 (dolichyl-phosphate mannosyltransferase subunit 3, regulatory)
- CIAO3 (cytosolic iron-sulfur assembly component 3)
- SERPINC1 (serpin family C member 1)
- OGFOD2 (2-oxoglutarate and iron dependent oxygenase domain containing 2)
- STPG3 (sperm-tail PG-rich repeat containing 3)
- KLHDC9 (kelch domain containing 9)
- MLXIPL (MLX interacting protein like)
- CDK3 (cyclin dependent kinase 3)
- ZNF444 (zinc finger protein 444)
- PECR (peroxisomal trans-2-enoyl-CoA reductase)
- AMT (aminomethyltransferase)
- RGSL1 (regulator of G protein signaling like 1)
- MRPL55 (mitochondrial ribosomal protein L55)
- MAN2C1 (mannosidase alpha class 2C member 1)
- LIME1 (Lck interacting transmembrane adaptor 1)
- SIRT5 (sirtuin 5)
- MGMT (O-6-methylguanine-DNA methyltransferase)
- TMEM42 (transmembrane protein 42)
- SELENOO (selenoprotein O)
- ZNF563 (zinc finger protein 563)
- EXD3 (exonuclease 3'-5' domain containing 3)
- PILRB (paired immunoglobin like type 2 receptor beta)
- ANAPC2 (anaphase promoting complex subunit 2)
- HEXD (hexosaminidase D)
- RNF208 (ring finger protein 208)
- D2HGDH (D-2-hydroxyglutarate dehydrogenase)
- SAPCD1 (suppressor APC domain containing 1)
- ABHD14B (abhydrolase domain containing 14B)
- ABHD1 (abhydrolase domain containing 1)
- NTHL1 (nth like DNA glycosylase 1)
- INO80E (INO80 complex subunit E)
- BPHL (biphenyl hydrolase like)
- ZNHIT1 (zinc finger HIT-type containing 1)
- SLC5A2 (solute carrier family 5 member 2)
- SLC2A4RG (SLC2A4 regulator)
- CCDC24 (coiled-coil domain containing 24)
- PCED1A (PC-esterase domain containing 1A)
- HAGH (hydroxyacylglutathione hydrolase)
- DXO (decapping exoribonuclease)
- CCS (copper chaperone for superoxide dismutase)
- E4F1 (E4F transcription factor 1)
- TRPV1 (transient receptor potential cation channel subfamily V member 1)
- HINT2 (histidine triad nucleotide binding protein 2)
- TMEM205 (transmembrane protein 205)
- TTC31 (tetratricopeptide repeat domain 31)
- CDK10 (cyclin dependent kinase 10)
- SLC25A42 (solute carrier family 25 member 42)
- BRICD5 (BRICHOS domain containing 5)
- NHERF2 (NHERF family PDZ scaffold protein 2)
- HYI (hydroxypyruvate isomerase (putative))
- GAMT (guanidinoacetate N-methyltransferase)
- OCEL1 (occludin/ELL domain containing 1)
- HSD17B8 (hydroxysteroid 17-beta dehydrogenase 8)
- GLI4 (GLI family zinc finger 4)
- GALT (galactose-1-phosphate uridylyltransferase)
- PCSK4 (proprotein convertase subtilisin/kexin type 4)
- MAMDC4 (MAM domain containing 4)
- APBB3 (amyloid beta precursor protein binding family B member 3)
- SLC16A11 (solute carrier family 16 member 11)
- RFNG (RFNG O-fucosylpeptide 3-beta-N-acetylglucosaminyltransferase)
- MAGIX (MAGI family member, X-linked)
- SDR39U1 (short chain dehydrogenase/reductase family 39U member 1)
- CCDC159 (coiled-coil domain containing 159)
- NIT1 (nitrilase 1)
- ACADVL (acyl-CoA dehydrogenase very long chain)
- TMCO6 (transmembrane and coiled-coil domains 6)
- IDUA (alpha-L-iduronidase)
- CSAD (cysteine sulfinic acid decarboxylase)
- ZNF76 (zinc finger protein 76)
- RGL3 (ral guanine nucleotide dissociation stimulator like 3)
- NEIL1 (nei like DNA glycosylase 1)
- MYL5 (myosin light chain 5)
- POLL (DNA polymerase lambda)
- APOC4 (apolipoprotein C4)
- PHKG2 (phosphorylase kinase catalytic subunit gamma 2)
- MCRIP2 (MAPK regulated corepressor interacting protein 2)
- SMIM2 (small integral membrane protein 2)
- SLC26A1 (solute carrier family 26 member 1)
- PJVK (pejvakin)
- RORC (RAR related orphan receptor C)
- DNAJC30 (DnaJ heat shock protein family (Hsp40) member C30)
- ACBD4 (acyl-CoA binding domain containing 4)
- CCDC142 (coiled-coil domain containing 142)
- NOXA1 (NADPH oxidase activator 1)
- ZBTB48 (zinc finger and BTB domain containing 48)
- DCXR (dicarbonyl and L-xylulose reductase)
